MYH-9 related disease
Homo sapiens, DISEASES (Jensen lab), knowledge channel; confidence from 1 to 5

A blood platelet disease that has material basis in mutations in the MYH9 gene. It is characterized by thrombocytopenia, enlarged platelets, sensorineural hearing loss and presenile cataract.

Identifier: DOID:0060651
Synonyms: Alport syndrome with leukocyte inclusions and macrothrombocytopenia; Alport syndrome with macrothrombocytopenia; APSM; autosomal dominant MYH9 spectrum disorders; BDPLT6; bleeding disorder, platelet-type, 6
Parent terms: is a sensorineural hearing loss; is a thrombocytopenia; is a blood platelet disease

Genes annotated directly (1):
- MYH9 (myosin heavy chain 9): confidence 5, MedlinePlus
